Disease: congenital disorder of glycosylation type IIq
Species: Drosophila melanogaster
Database: Alliance of Genome Resources disease annotations
Description: A congenital disorder of glycosylation type II that has material basis in an autosomal recessive mutation of the COG2 gene on chromosome 1q42.2.
Identifier: DOID:0070269
Synonyms: CDG2Q; CDG IIq; CDGIIq; COG2-CDG; COG2-related congenital disorder of glycosylation; congenital disorder of glycosylation type 2Q
Parent terms: is a congenital disorder of glycosylation type II; is a autosomal recessive disease
Evidence codes: IEA electronic annotation

Associated genes (1):
- Cog2 (Component of oligomeric golgi complex 2): implicated via orthology, IEA based on COG2 (Hsa)
